Plasmacytoid dendritic cell, Kidney, Renal Cell Carcinoma
Homo sapiens, CellMarker 2.0

Cell Ontology: CL:0000784
Papers: Single-cell transcriptomes from human kidneys reveal the cellular identity of renal tumors. Science (New York, N.Y.) 2018 (PMID 30093597)
Tissue: Kidney
Condition: Renal Cell Carcinoma

Marker genes (3):
- JCHAIN (joining chain of multimeric IgA and IgM): experiment (PMID 30093597)
- IRF8 (interferon regulatory factor 8): experiment (PMID 30093597)
- CLEC4C (C-type lectin domain family 4 member C): experiment (PMID 30093597)
